mitotic spindle assembly (GO:0090307)
Drosophila melanogaster, FlyEnrichr library GO Biological Process GeneRIF Predicted zscore

Set type: genes predicted for the term from their co-expression with genes already linked to it

Genes (39):
mu2, snama, asp, Acf, Iswi, Spc105R, Mgtor, woc, rod, rin, feo, Ino80, Nup153, rig, Sas-4, E(bx), emb, Polr2A, mus101, Bub1, Sym, H, Cenp-C, pds5, cmet,
jumu, PolH, Bap170, hyd, hang, nito, Nup358, Girdin, BubR1, Blm, pav, Mi-2, Cap-D2, Nup154
